# KYSE-30

Organism: Homo sapiens
Source: Enrichr library DepMap CRISPR GeneDependency CellLines 2023
Set type: genes whose CRISPR knockout reduces the fitness of a cancer cell line
Resource: https://depmap.org/

Genes (375):
AARS2, ABHD17A, ACACA, ADAT2, AHCYL1, AIFM1, AK2, AKIRIN1, ALG8, ANAPC13, APEX2, AQP12B, ARF6, ARHGEF11, ARHGEF7, ATP7A, ATXN7L3, B3GNT5, BAP1, BAZ1B, BIRC6, BRD7, BRIP1, BTAF1, C18ORF21,
C1D, C2CD4D, C3orf38, C8orf33, C9orf78, CA5A, CACYBP, CAD, CAPRIN1, CARM1, CCDC12, CCDC22, CCDC6, CCDC93, CCNC, CD151, CDC25A, CDK6, CERS2, CHCHD3, CHRNG, CHTF8, CIART, CIRSR, CIT,
CITED4, CMC1, CNN2, CNOT2, CNOT9, COA7, COASY, COG4, COMMD3, COX11, COXFA4, CPAMD8, CSDE1, CSH2, CUL2, CWF19L1, CXXC1, CYB5B, DCAF15, DCPS, DDN, DDX1, DHODH, DHX29, DHX35,
DICER1, DLST, DNAJB6, DNLZ, DPY19L2, DRAP1, DUXA, DYNLT1, E2F3, EAF1, EARS2, EEFSEC, EFR3A, EGFR, EHMT2, EIF4E2, ELF3, ENO1, EPC2, ERBB2, ERBB3, ERCC4, FAAP100, FAM25A, FAM50A,
FANCA, FANCD2, FANCF, FANCG, FANCI, FANCL, FANCM, FBLIM1, FIS1, FKBP9, FLII, FOSL1, FOXM1, FOXO3, FURIN, GANAB, GET1, GFM1, GGNBP2, GIGYF2, GLMN, GMNN, GOLGA6B, GPAT2, GPATCH1,
GPR37L1, H2AC7, H2AC8, H3C4, HAPLN2, HAPSTR1, HCRTR1, HEMK2, HEXIM1, HIKESHI, HK2, HMGN1, HNRNPA1, HRAS, HSBP1, HSD17B10, HSPA14, HUS1, ICE2, IDH3A, ILK, IMPDH2, INHBE, INS, ISCA1,
JMJD6, JUNB, KAT2A, KATNB1, KDM8, KIAA1143, KIF14, KLF5, KMT5B, KPNA2, KRABD5, KRAS, KRT14, KRTAP5-1, KRTAP5-3, KRTCAP2, LAMTOR4, LANCL2, LARS2, LCE3A, LEFTY1, LENG8, LGALS9, LIN37, LRRC15,
LRRC37A2, LST1, MAEA, MAP1LC3B, MATN1, MBTPS2, MCMBP, MED10, MED19, MED24, MED25, MEN1, MIX23, MNT, MPHOSPH8, MRE11, MROH7, MRPL16, MRPL23, MRPL28, MRPL44, MRPS18B, MRPS25, MRPS26, MRPS27,
MRPS35, MTX2, MUC20, MYBL2, NADSYN1, NASP, NDE1, NSUN4, NXT1, OLFML3, OR1D5, OR4C46, OR4D9, OR7G2, OST4, PABIR1, PARN, PDCD6, PDCL3, PDS5B, PDZK1IP1, PEF1, PGM3, PHF12, PHKG1,
PIGH, PIK3R4, PMM2, PMVK, POLG2, POLR3D, POM121L12, POT1, PPP1CC, PPP6C, PRDM10, PRMT7, PRPF39, PSPH, PSTK, PTBP1, PTP4A2, PXN, RAB10, RAB35, RAB7A, RABIF, RAC3, RAD51B, RARS2,
RASGRP2, RBM10, RBM15, RBM18, RCC1L, RFK, RFWD3, RMI2, RNASEH2C, RNF123, RNF168, RPIA, RPP25L, RPRD1B, RPRD2, RRAGA, RRAGC, SCNM1, SDHAF2, SDHB, SEC62, SEPHS2, SEPSECS, SEPTIN14, SETDB1,
SFR1, SFTA2, SHLD2, SHOC2, SIMC1, SLC2A1, SLC35A2, SLC39A10, SLC4A5, SLC4A7, SLC7A5, SLX4, SLX9, SMARCA4, SMARCD1, SNRNP48, SOX10, SP2, SREBF1, SSBP3, SSR2, STEEP1, STIP1, STN1, STRIP1,
STT3A, STX4, STXBP3, SUMF2, SVBP, TADA2B, TADA3, TAF1D, TAF5L, TAF6L, TAFAZZIN, TBC1D10C, TBC1D28, TEAD1, TEAD3, TEKT4, TEN1, TFAP4, TGFBR1, TGIF1, THAP12, TIMM17A, TIMM8A, TLN1, TMEM165,
TMEM82, TMSB10, TNPO1, TNS3, TOR2A, TP53BP1, TP73, TPRKB, TRIR, TRMT6, TRMT61A, TRNAU1AP, TRPV2, TSR3, TUBB4B, TUBE1, TWF1, TWNK, UAP1, UBA6, UBB, UBE2H, UBE2S, UBE2T, UMPS,
UNC45A, USP18, VCL, VCPIP1, VEZT, VPS29, VPS35L, VPS45, VPS4B, VPS52, WASHC5, WDR26, WDR48, WWTR1, XRCC2, YME1L1, YPEL1, ZBTB2, ZC3H3, ZFAND5, ZFP36L1, ZFX, ZNF236, ZNF322, ZNF468
